Organism: Xenopus laevis
Source: Gene Ontology annotations
Aspect: biological process
Evidence codes: IEA electronic annotation

Genes annotated directly (1):
- th.S (tyrosine hydroxylase S homeolog): acts upstream of or within, IEA

GO term: dopamine biosynthetic process
The chemical reactions and pathways resulting in the formation of dopamine, a catecholamine neurotransmitter and a metabolic precursor of noradrenaline and adrenaline.
Identifier: GO:0042416
Synonyms: dopamine anabolism; dopamine biosynthesis; dopamine formation; dopamine synthesis
Parent terms: is a dopamine metabolic process; is a catecholamine biosynthetic process
